WAY-296524
Homo sapiens, Probes & Drugs

Targets (7):
- AGTR1 (angiotensin II receptor type 1): biochemical pActivity 4.86
- ALDH1A1 (aldehyde dehydrogenase 1 family member A1): biochemical pActivity 4.95
- HPGD (15-hydroxyprostaglandin dehydrogenase): biochemical pActivity 4.75
- NPC1 (NPC intracellular cholesterol transporter 1): biochemical pActivity 5.6
- PHKA2 (phosphorylase kinase regulatory subunit alpha 2): biochemical pActivity 5.1
- RAB9A (RAB9A, member RAS oncogene family): biochemical pActivity 5.75
- SMN1 (survival of motor neuron 1, telomeric): biochemical pActivity 4.65
